Organism: Homo sapiens
Source: Probes & Drugs

Targets (5):
- CALCR (calcitonin receptor): antagonist; biochemical pActivity 6.17
- CALCRL (calcitonin receptor like receptor): antagonist; biochemical pActivity 6.0
- RAMP1 (receptor activity modifying protein 1): antagonist; biochemical pActivity 9.4
- RAMP2 (receptor activity modifying protein 2): antagonist; biochemical pActivity 6.0
- RAMP3 (receptor activity modifying protein 3): antagonist; biochemical pActivity 6.5

Compound: α-CGRP-(8-37) (human)
